PRPS1L1 (Homo sapiens): relations recorded in curated interaction databases

PRPS1L1 interacts with ATG13 (BioGRID) [PMID 35271311]; B3GNT3 (BioGRID) [PMID 33961781]; BRD2 (BioGRID) [PMID 30554943]; CAND1 (IntAct/BioGRID) [PMID 21145461]; CDK7 (BioGRID) [PMID 36042349]; CHMP4C (BioGRID) [PMID 31586073]; COPS5 (IntAct/BioGRID) [PMID 21145461]; DHFR2 (BioGRID) [PMID 33961781]; EMC9 (BioGRID) [PMID 35271311]; ENY2 (BioGRID) [PMID 35271311]; FOXF2 (BioGRID) [PMID 33961781]; FTH1 (BioGRID) [PMID 33961781]; FZR1 (BioGRID) [PMID 33306668]; GHITM (BioGRID) [PMID 33961781]; IL22RA2 (BioGRID) [PMID 33961781]; INSIG1 (BioGRID) [PMID 32322062]; KLK5 (BioGRID) [PMID 33961781]; NCAPH (BioGRID) [PMID 35271311]; NFKB1 (BioGRID) [PMID 27609421]; NIPSNAP3B (BioGRID) [PMID 33961781]; NXPH1 (BioGRID) [PMID 33961781]; PDZD8 (BioGRID) [PMID 35271311]; PLEKHA4 (BioGRID) [PMID 31091453]; PODXL (BioGRID) [PMID 33961781]; PPIAL4G (BioGRID) [PMID 33961781].
PRPS1L1 interacts with PRPS1 (IntAct/BioGRID) [PMID 26186194, 28514442, 33961781]; PRPS2 (BioGRID) [PMID 33961781]; PRPSAP2 (IntAct/BioGRID) [PMID 28514442, 33961781]; PTPDC1 (BioGRID) [PMID 27432908]; RASL11A (BioGRID) [PMID 33961781]; SPRTN (BioGRID) [PMID 33567341]; TERF1 (BioGRID) [PMID 20811636]; TERF2 (BioGRID) [PMID 20811636]; TRIM67 (BioGRID) [PMID 36215168].